Transcription factor: CEBPA (CCAAT enhancer binding protein alpha)
Organism: Homo sapiens
Source: TFLink, small- and large-scale evidence (part 1 of 5)

Targets (16058):
FAM151B, HOOK3, LYRM2, TMEM214, SIGLECL1, CTSE, PREX1, GFPT1, P2RX7, PLXNA1, FOCAD, CBL, OR1J1, DNHD1, SLC19A2, CHDH, SUCLG2, ZFP62, HINT2, DCANP1, DENND2A, ZNF764, POU4F1, EDC3, TRIM7,
TBC1D10A, MAP2, SLITRK1, PEDS1, ZDHHC3, ARMC9, MAP1A, SAP30, MT1X, GPR3, PRTN3, SMG5, C6, MAP3K19, FEZF1, RNF103, COA8, PSMC1, INO80B, PLEKHG4, CRYZL1, CHMP1B, IK, COX11, DNAJC7,
IGLV3-16, ECM2, GATA4, NMD3, POLR3E, KANSL1, PKD1L1, KLRD1, AQP9, SLC5A3, BMP5, PHACTR3, KIZ, NSD2, RAD23A, STRIP2, PGAP3, TMEM131L, CBX2, RBM34, GRIN3B, MPST, PFKL, PTS, CLK1,
ATXN1L, COX7B, PDCD1, SLC35F3, MIP, HCAR1, ALKBH4, SLC35D3, RAD52, HOOK1, SEC24A, SPTAN1, HMGN4, MARVELD1, SCRN3, PCDHB15, PPP2R1A, RAB5C, ZNF564, MED15, SP7, INTS7, NPY2R, PTPN14, SPART,
REPS1, FBXL15, GPR42, TLR6, MAP1B, PLEKHF1, EIF3A, ANAPC13, INO80C, CMPK1, WASL, DEGS2, RAB28, TSPEAR, PROSER3, LRRC69, SFTA3, RBAK-RBAKDN, GRID1, SLC22A23, NAA16, GOLGA5, SLC39A1, NUDT3, TMEM70,
DCTN6, CEP170, ARF4, DERA, CFAP65, KRTAP5-3, PABIR1, HNRNPH2, ST8SIA4, CD300E, HRH2, KLHDC1, SKAP1, CHURC1-FNTB, KIF2C, DROSHA, C3orf49, ARHGDIA, ZNF431, CCNA1, KLHL6, PRKAR1B, FBXO46, SLC39A11, RRP1,
BORCS8, TRIM50, FOXG1, NEXN, CCT6B, ZNF274, CLDN12, NAPG, RPUSD4, ZFP82, NOC4L, MSN, GRK5, OVOL2, CHAC2, B4GALT4, MANSC1, SMIM15, SNRPD2, KIRREL1, KMT2E, ELOVL2, POLL, NPM3, ATP6V1G1,
SARAF, DLL4, ATP6AP1L, CDRT4, SEL1L, ARMC8, MSH5, RLIM, SNRPD3, PIN1, RAB29, DTWD2, BIRC2, RASGEF1B, GRIN2D, OGDH, ATP1B2, DSC3, TAL1, KRABD3, ETFB, SNX25, APOC2, NOP53, SFT2D2,
LTA4H, LSM7, ZNF626, ZNF548, FBXO27, CKLF-CMTM1, ASB1, MGAM2, SLCO1C1, SLC25A14, HPSE, RPL35, ZNF264, MAPRE3, ITSN1, ARMC10, MANEAL, WDR64, SPACA5, SLC2A5, EIF3E, TMUB1, LILRB4, PNMA1, SVOPL,
VEGFD, TMCO1, SPIDR, TFB1M, ALKBH3, CYB561, SS18L1, ZNF473, GOLT1B, RMDN1, RUNX3, ZNF2, IMP3, F8, NWD1, GNMT, SYT17, PANX1, SOX9, LUC7L, AGRP, S100A14, KBTBD7, TONSL, BCL7C,
PYURF, KIAA1217, MSC, PRPF6, PXMP2, GSG1, BACE2, SDC3, TMEM108, DCUN1D1, C20orf204, TMEM170A, ANKFY1, ZCCHC17, GMEB1, ARPP19, TRGJP, ACAN, MCC, C10orf62, ZNF584, KIF4B, ADAP2, CDC14B, MTMR8,
ASB8, ORC4, SGTB, POLR1D, CFAP206, UBASH3A, PPT2, GPT, MXRA7, SIAH2, OVGP1, MLPH, DUOX2, ASB14, MCTP1, MED23, TENT5A, GIMAP2, CDK3, TEX15, MRPL14, CCDC90B, ACVR2B, MSI1, GRIN2C,
MGAT5B, PLEKHA8, ACP2, LMNB1, TM7SF2, CBLC, TRAPPC6B, GIT2, UNC93B1, TMEM260, YTHDC1, AVPR1B, RABEP2, ZNF230, CMA1, POLE, DRAXIN, INO80, CDKN2AIP, NUCB2, COCH, GRIP1, TMOD1, ADGRF5, HSD17B1,
MRM2, SEL1L3, OR10P1, MLKL, FBXO36, TLNRD1, AGPAT5, MAP4K5, AKT3, CETN2, ZNF195, RYK, ROM1, PDZK1, LSS, TRAJ22, MED18, RSBN1L, UTP14C, RHEX, CORO1B, MYL11, REN, KLHDC7A, RBSN,
ZNF101, FANCF, GPAT2, N4BP2L1, VPS18, C1QTNF7, TPD52L3, ZNF485, SSBP4, GCFC2, CASP4, LPCAT1, PPM1E, NR5A2, CERCAM, TAFA3, SLC44A5, TRMT112, AKAP9, PYROXD2, FKBP15, HECA, ALMS1, LGALS3BP, PSD3,
BARD1, YWHAZ, RASGRF2, SYCN, USP51, TEX56P, RAB8A, UBALD2, FUNDC2, CEP78, NRN1L, TXNRD3, APOM, AHCYL1, POLR2I, NPR1, RSRC1, ARK2C, TSKS, EOGT, ZNF331, MID1IP1, PCED1A, SH2D2A, SMIM21,
AP2B1, C1QA, DCBLD1, TXNDC12, EAF1, SERP1, RSAD2, PIP4K2C, TSGA10IP, LECT2, CPNE8, PJA2, C10orf55, HNF4A, RRP8, SPTB, ADAMTSL1, DLGAP5, PDCD7, PRG2, STX5, UNC5D, PIDD1, NOP9, GLT1D1,
GOT2, RAB35, C16orf89, HMBS, FIBCD1, TUT7, RRM2B, FAIM2, ZRSR2, UTY, PDLIM4, TSNAXIP1, PMAIP1, TCTN2, NANP, DAPP1, MYL4, FGGY, CEP164, ZNF782, GSS, DHFR, HINFP, HELB, IL17D,
DMD, ANP32A, TRBV10-3, PNPLA1, NBDY, SLC1A2, NOXA1, CFAP263, ERGIC2, STUM, ADAM32, TNFRSF14, MASP1, MTCL2, WIPF1, PCDHA8, ZNF358, RTL8A, VPS36, MFSD6, OMA1, SPARCL1, DDX3X, REC114, ITPKA,
AKR1B10, SLC12A2, EARS2, NAPRT, MBD1, NELL1, TRPC6, ILF2, MRPL50, NPNT, RASL11A, APOOL, BOLA1, RASIP1, TSPAN2, ZNF831, ZEB1, CKS2, SBF1, UPRT, PLCL2, DZIP1L, DDHD1, SRSF7, DAP3,
DNAJC25-GNG10, UBE3C, EIF2S2, PAXIP1, CCDC62, GYPE, DMGDH, CPTP, CD58, ANKRD1, NHERF1, ITM2B, NRGN, PTDSS1, PRG4, GUCY1B1, SIRPB1, ADAM9, KDM4C, TNNI3K, SNX6, HK2, CFAP53, CSRNP3, AGMAT,
SLC29A2, SF1, KIAA0586, CTNND2, FAM13B, UPK3BL1, BLMH, DAPK1, SORCS1, DNM2, TMEM208, SERINC1, IRGC, CABIN1, DYNLL2, BLACE, STK33, VWA5B2, PPP1R14C, IMMP2L, ECPAS, ACVR1C, ERMN, TMEM87B, AARS2,
PAGR1, SKAP2, CFAP58, MON1A, ADH4, OLFM3, RPS6KA4, DYNC2I1, KCTD3, MAP3K7, ATP12A, DNAAF1, MRPL42, ERAL1, BNC2, ZSCAN12, SEPTIN5, INTS2, JAKMIP2, HK1, PTBP3, PTBP1, ZNF416, MEI1, NUP88,
ZNF436, MTFR1, CFLAR, TINF2, PIK3CA, ZNF646, CEP192, CDK1, TOR2A, SOAT2, TBX2, WDR83, SPATA2, RPL9, ANKEF1, GCC1, PPL, SUCO, ZNF709, CLASRP, PALLD, KLHL17, CCL3, IQCF3, RABGAP1,
WIZ, PLEKHF2, TRBV9, VDR, SKP2, ZMAT2, CELA2A, AMBP, WSB2, IGFL4, FADS2, P3H4, INO80E, GOT1, NEIL1, SNAI1, PIGL, SUDS3, TARS3, NKX2-1, STX10, E2F8, UQCC4, MBNL2, SEPTIN7,
P2RX5, SACS, ESPL1, PDGFRB, CAPN2, DBF4, CCM2L, ZDHHC1, CRYGS, UGT1A4, TPBGL, POFUT2, PAK1IP1, KLHDC2, UBQLN1, RDH12, ZNF787, MRPL39, DEF8, CDC42SE1, PIAS1, STAG2, EGR3, USP19, METRNL,
SLC6A4, PREP, FBXO2, OR9A4, CATIP, ZKSCAN1, DDOST, IL17RE, CSF2RA, HMMR, TP53INP2, ATG2B, GOLGA3, VAPB, NPM2, DNAH1, USP50, MARK1, KLHL29, G6PD, TOP3B, PTPRN, RTCA, PSMA1, VCF1,
ADAMTS5, DQX1, R3HDM4, MRPL40, COL22A1, PTK2B, CBLL1, MIER1, BECN2, ZNF805, PPA1, HSD17B2, GNLY, ATP2B2, ABCD1, CKAP2L, CYTH4, CALML4, ARHGAP21, SHOX2, EME1, SYS1-DBNDD2, FMO3, CDK2AP1, PKIB,
ANKRD52, HERC3, C19orf73, CD86, ZNF823, SCUBE3, ATP2C2, DPPA3, SLC6A6, SUFU, PIK3R4, LACTB, NR1H3, CPHXL, ATP1B3, RNF25, ATG101, LDAH, RAB42, ATP6V0D2, MEIOB, GLB1L3, LIM2, NBAS, BCL11B,
RBKS, SAPCD2, CORO1A, BCKDHA, IGBP1, TEDC2, RANBP9, NPC1L1, RER1, AGL, ARHGEF9, COA7, GAB1, CXorf58, FAM153A, ZNF25, TBC1D12, TRIM68, ZNF616, PAN3, NT5DC3, TFF3, MALRD1, ZNF334, PPP2R3B,
CUTC, OR6K6, TNS1, GLIS2, CMKLR2, ZMYM5, PPWD1, MICALL2, PRPF40B, TPM2, HOXC9, JAK3, ZNF354A, SP3, SERPINA6, FAM131C, FAM110B, HAS1, SLC25A33, LMNA, DEPDC7, ZIC3, KIN, CCDC68, TRAJ11,
SPHKAP, OS9, PCBP4, VOPP1, ANKRD27, EPO, KIAA2013, PELO, CABLES1, FAM228A, FAM114A1, NEURL3, FLVCR1, SIVA1, ALG5, TRH, ACAP3, PTPRJ, ZNF121, ZNF133, ZNF875, EML6, SERPINA7, NAA60, EEF1A1,
PDRG1, PPRC1, TAF8, PSMC2, NTF4, TTI1, PTPRT, LY6K, MSL2, ADGRE2, RCBTB1, TPRA1, CDK5RAP1, AATF, CASP3, SLC3A1, OR51B5, JAGN1, CLPB, PINX1, ABCA13, RMND1, MRPL16, SMG9, NUB1,
IARS2, USP9Y, KCNK15, NAA11, TTC9, DNAH9, NUF2, NDUFB1, PIP4K2B, RAC2, ANKHD1-EIF4EBP3, VCPKMT, IGFBP7, ADGRE5, MS4A2, IL26, ZFP36L1, PRKDC, TOR1B, HLA-C, CTSZ, SLC25A35, AMIGO2, EIF3F, FXN,
CDK2, TMEM179B, CACUL1, OIP5, SLC5A5, CCDC102B, CCZ1, LSM6, FAM174A, NWD2, MAF1, ENKD1, USPL1, ATCAY, LYPLA1, LUZP1, NTSR2, ZNF791, KCTD15, RGS5, CTSL, EEF1AKMT4, UGT2B15, ATRIP, FKBP10,
CDIP1, GPANK1, APAF1, SLC5A6, FZD3, GPR32, DUT, OGFOD2, WIPF3, C5orf15, FYTTD1, IDH1, GPR65, PARP14, HNRNPUL1, MYSM1, TASOR, VEZT, MTHFD1, CYP4V2, RBP4, CCR6, CCT2, CCNDBP1, CELF4,
OTUB1, ABCA5, BTG4, MIEF1, PPP2R5C, SNAPIN, PAAT, SPTLC1, MAN2B1, TNFAIP2, GNPTAB, WDFY1, MAP3K6, NQO2, KLHL27, RGS10, CFAP97, CYB5R2, BRCA2, POLR3A, HDAC6, CES2, HLA-F, TOM1L2, RTKN2,
ZP1, LCOR, NUFIP1, FAM124B, FMNL1, GNRH1, RANBP17, CLINT1, COX6C, HTR1E, TMEM247, NANOS2, ZC3HAV1L, COX6A1, OIT3, SPATA33, ME3, ACOT13, ISX, CLEC4C, LYPD5, PCLAF, ZNF311, FAAP24, FASN,
STK40, THEM4, POLR2A, DTL, DYNC1LI1, MTFR1L, OBSL1, RAD23B, STIMATE-MUSTN1, PRR14, USO1, TIFA, RIC8B, TRMT44, NAP1L4, WASHC2C, SRP9, RCN3, ERAP1, C5orf24, DMAC2L, DENND4B, RGPD3, EPCIP, TMUB2,
KPNA1, TRIM37, MAJIN, TMEM127, COX5A, RALA, IMP4, RIIAD1, SFR1, FHIT, BTN3A2, NT5C2, CNPPD1, SLC15A1, IARS1, TMEM72, RBFOX2, GDPD4, DCUN1D4, LMNB2, CALCOCO2, DOK2, PARVA, ZNF500, ZNF8,
USF2, PSMC5, RSPO3, ARHGEF26, MND1, TMEM68, SETD1B, LIN7C, PARPBP, PRMT7, CD33, LAG3, FAM216B, ZNF174, CEACAM8, ALPI, HDAC1, EMC3, SNAPC2, HINT1, MBD3L1, SPA17, ADAMTS7, UPK1B, FCN1,
ACSM6, ARSA, ZSCAN26, TRBV10-1, NOX1, CDV3, HECW1, MICU2, ATG16L1, TP53BP2, ANO2, OPRM1, CCL20, TMPRSS4, ZNF395, ZNF460, OPA1, TRPC5OS, ZNF451, RHBDF1, FSD2, POLR2H, THRA, GTF2H3, ICAM1,
PPP1CC, WDR7, BCS1L, ATXN10, ZNF417, YIPF3, FDX2, VIP, GSTM3, ANKRD20A8P, ALKBH1, TOPBP1, ANKRD54, MAGEA10, CDIN1, SART3, LCMT2, SPTSSA, OAF, CEMIP2, EGLN3, IPMK, FBXO7, ITGB1BP1, IL40,
GPATCH11, IFNGR1, LPCAT4, HEATR4, CYBRD1, GLA, SARS2, HEY1, SLC19A4P, ANP32B, TNFRSF10D, CD160, LRRN2, COLEC11, ADAMTS13, ZHX1, XK, CYP46A1, RHOG, PYCARD, XYLB, BRD3OS, SLC12A9, GRIN2A, SLC33A1,
TRDMT1, TRABD, MKLN1, KHDRBS2, ATG3, NDUFC1, WDR45, ZBTB40, PRKCD, PRR22, LAMTOR3, LAMA2, FAAH2, GINS1, OMG, LRTM1, GPKOW, DNAAF10, ARHGEF1, LTAP1, UBXN7, LRSAM1, CYP26B1, AKR1C2, RBX1,
COLEC12, ZNF780B, FGF21, CLEC4D, SRGAP2C, NFE2L2, HAGHL, HMGN1, AURKA, PTGS1, TOGARAM1, C1GALT1C1L, PRB2, OSGEPL1, RAB40C, KAZALD1, TDO2, KXD1, NT5C, SYNJ2, GLRX5, GLE1, GRPEL2, PSMB7, KAT6A,
PRMT6, C5orf63, IGLL1, ASB17, THBS3, GGCT, KCNV1, CD99L2, GPRIN2, ACER3, MOSMO, TRAJ5, ATOSB, C5orf22, PEAK1, GHITM, APELA, PRICKLE3, CDK12, VSIG4, IL1RAP, KPTN, TNFSF10, SERF2, HRH1,
MNX1, ZNF746, NKX3-2, TXNDC8, CDKL1, UCK2, EEFSEC, HAPLN4, F13B, GP6, CRYBA1, ITGA7, CHD4, FBXW10B, KDM7A, FAM234B, CCDC97, PTH2R, AP1S1, ARSG, HOXA9, FER1L6, SUPT4H1, IGF2R, REX1BD,
STIL, GORAB, CENPV, TAOK3, MRC2, CYP2C18, RNF146, TRAV30, DEDD, ZNF830, PLCG1, GH1, ANGEL1, HSD17B10, CELSR1, DPCD, PBX3, CTSA, DEF6, EI24, PRR19, UTP11, PIGH, AMER3, MTCL1,
LRRC52, LCA5L, TMTC3, SCN4A, BICDL1, KHDC1, ZNF671, MNDA, LGSN, GPR171, RBM25, MAP1LC3B, RBMX2, ZNF276, PPIAL4G, PLAAT5, PCDHGB3, CHRAC1, RPS17, HMGB2, FAM170A, ZXDA, ZNF586, ZNF695, C12orf57,
CDC123, IST1, STXBP6, RAB6B, MPC1, SETD2, DIAPH3, SUGP1, SLC16A10, NIN, BCL7B, PELP1, SRPK3, TRPA1, FABP1, TNFRSF1A, ACTL9, DDIAS, TMEM94, KIAA1671, NUP205, HP, HHLA1, MRPL48, POM121L12,
CHST9, INO80B-WBP1, SH3PXD2B, MCF2, ZBTB22, TP53INP1, CENPBD1P, UTP14A, PRSS57, ABLIM3, TUSC1, NAGA, HP1BP3, PIK3IP1, NBEAL1, SELENOM, CYB561D2, SIAH1, CLN3, IGFBP4, EIF5A2, AZIN1, CEP295NL, G3BP2, MUC7,
RNF144B, RPL13A, PPP6R3, HS2ST1, WBP1L, SPMIP4, TTC6, ARHGAP12, FFAR3, TYMP, EIF5A, CFAP210, P4HA1, WASHC3, FAM117A, EDF1, PAK6, CENPQ, CAMK1, TTC39C, ENTR1, SDE2, ZFP1, IQCC, QPCT,
KIF18A, CEBPA, LRRC31, IRAG1, FGFR2, OR2V1, INTU, LYSMD3, PPP2R5D, DMKN, WDR20, BEND3, LIMK2, IL36G, C11orf42, SOHLH2, PPFIA3, LOX, AMACR, MS4A4E, UNC13A, PAAF1, CPXCR1, SLC20A2, BRDT,
GCSH, MICB, CYP27A1, ARL5C, PGBD3, CCDC88C, KDM1B, NUDT19, HYCC2, FABP5, PPP5C, ZNF76, PLAG1, ATP5PB, BPIFB6, APCDD1L, RAB1B, OR52N4, ABCA2, HMGA1, KRTAP2-3, TRAFD1, SENP5, SLC38A11, ADGRA2,
PPM1G, IDI1, SEZ6, ZNF233, NOS1AP, SMIM29, ARMH1, COMMD8, CCDC28A, CTSG, HOXD8, ZBED3, SUPT20H, SMAD6, MIS12, ZNRD2, STPG2, TSNAX-DISC1, KLHL38, FBXO33, RAB36, ABHD1, TMEM231, VASH1, SERPINI1,
APLF, RPP25L, TSPAN32, NET1, RASAL3, ABHD14A-ACY1, FMOD, ZNF670, TMEM51, CHML, RRM1, PGRMC2, SEMA3B, KLC2, LRP5, TCIRG1, NEIL2, TKTL2, EFL1, USE1, MMAA, ZFP69, RPS7, TRIM39, OR10X1,
RARS2, TLCD5, PRKD1, SPOCK3, STN1, EVPLL, CMC4, XXYLT1, MFN1, MAPK6, DPH2, UBE2Q1, RIPK4, UNC50, RSPO2, GRIP2, IL36R, ZFP91, GVQW3, MEN1, C6orf89, SOWAHC, EPC1, MRPS6, GRIK2,
MGST1, IFTAP, HAVCR2, HYAL4, C3orf36, ADAM11, PTPMT1, OR52E5, DDX3Y, NCKIPSD, PRAC2, SNURF, MTARC2, SUN1, SERPINB13, TRGJP1, GNAT3, TTF1, MRPS18B, BUB1B, CARMIL2, FAM168B, SPINK7, TRMT10C, POGZ,
ACSL6, ST3GAL4, SLC2A12, SLC13A1, UBOX5, ZNF254, BANK1, CPNE9, CDK11B, RIDA, RMP64, IRAK2, CADM3, CREM, PRSS41, ERLIN2, ZNF333, VAC14, EPHB1, RAB27B, GON7, ARPC3, UBL5, ZNF610, SFTA2,
OSTN, YTHDF2, CDK15, TMEM80, CALM3, GHRL, MRPL11, PKDCC, ITPRID2, ASCL1, DHX29, GCDH, DUSP14, AMT, WNK3, KLRG2, TGFB1, CYP11B2, BTBD8, PITPNB, ELOF1, EFCAB13, ADO, RUFY2, BPIFB1,
AAAS, HSD11B1L, LTF, WARS1, OAT, SAMD7, NDUFB4, MAPKAPK3, ATF3, KCNMA1, CLCN3, PARM1, LAMA3, AANAT, ZFHX2, HEXD, KBTBD12, BTBD3, CFAP52, CXCL12, LRRK2, RABGGTA, SLFN11, ALDH3A2, CCDC85B,
MRPS21, SC5D, DSCAM, SNU13, CCR10, BEX1, MYORG, F11, ZNF593, ULK4, TNKS, L3HYPDH, TMPO, ACTR8, YBEY, TRAJ21, FIGN, TRAPPC12, SMOX, ME2, CCDC32, C1orf50, CDC42BPA, FAM76A, ARL15,
GCNT4, CLEC10A, SALL2, UBXN4, PTPN23, GNL1, MAFF, BMPR1A, AKAP11, WFDC3, NDUFC2-KCTD14, ARFRP1, ECE2, KCNS2, HMGCR, GPCPD1, COPS7A, PPIA, PTK7, MCEMP1, FZD4, METTL25, SPARC, PALS2, BIRC3,
MTHFSD, UTP25, PBLD, FKBP11, PRMT5, PTDSS2, WDR11, RRP12, THSD7B, CDH15, KRTAP21-2, SMOC1, ZC3H6, HSPB8, SGCZ, MICOS13, CDH26, SANBR, FAM78A, PSCA, CNOT9, ZNF383, MIB1, ATP6V1E2, ATP6V1B1,
PHYHIP, CFAP126, VSTM5, CLBA1, TNIP3, PDYN, CNOT2, LZTFL1, SPRING, SF3B3, FA2H, CACFD1, OR52J3, RYR1, QRSL1, MEF2B, USP17L24, KLHL10, STX2, ANAPC5, LNX1, PLCD3, NOC3L, PLAGL2, VMP1,
CHST7, NEK3, KCNK7, BSPH1, ACVRL1, G6PC3, CCL28, ZSCAN16, NDUFA2, ALX4, STMN3, PAX1, KLRK1, NLRP14, MAP3K4, KRTAP19-3, HAUS1, PARP6, GINM1, RIMBP3C, KLC3, MOCS2, SETX, ABCC2, SLC12A3,
UBE2C, YEATS4, PRMT1, IL4I1, ZNF443, LIMD2, AIDA, PDLIM1, CFL2, ASAH1, CCHCR1, PRRG2, ALDH2, HNRNPH3, POU2F2, CELF1, MDH1, KPNA2, MYH9, ABCB8, MPDU1, MAPK1, DSCAML1, FRZB, MARS2,
PSMB8, H1-10, SLC15A4, PDLIM3, DHRS2, PSMB11, FNDC3A, GEMIN7, PYGL, FADD, ZKSCAN3, C6orf47, TRAM1, ALG12, SLF1, FGB, GNG5, CZIB, CXXC5, GFI1B, DDX18, RELL2, C3, HMOX1, SLC25A25,
NBPF1, TPM1, TTC14, SLC13A4, KRT80, KRTAP29-1, C1orf35, RETREG2, CACNG3, P2RY14, XKR9, CPT1B, OGFOD3, AKAP6, PIGB, SACK1F, TFDP2, LITAFD, FHOD1, ANKK1, TPRN, CHST2, SNX12, PYDC1, RPS15,
BLTP1, TMEM213, TNNI2, KIF2A, RHBG, SYT11, PLAC9, GSTCD, AGO4, EPHA5, F2, SAT2, RNF216, ETV5, GUF1, EMP2, UBR5, GLIPR1L1, MYOF, MANSC4, TSHB, CCNC, PLXDC1, CCSER2, DEFB118,
CBX3, RPL11, FLYWCH2, C11orf68, MRE11, SUN3, SLC27A2, PLEKHB1, SHTN1, TXNDC17, HDAC11, RPS3, ZPBP, EDEM2, SMIM24, NCAPG, LINS1, GPR62, ZNF773, AEBP1, VDAC3, SHH, RBM27, FSTL3, LYPLAL1,
TSPAN16, KCTD14, TSPYL4, RORB, TAMM41, LAX1, TGFBRAP1, TLR1, COQ8B, CLDN1, NME9, CCL18, BTNL9, SMPD2, FYB1, UBTF, SASS6, RHOJ, CCDC167, ZNF555, RASSF2, SERPINB1, GAPDH, DAGLA, ADAD1,
TMC6, SREK1, DNAH17, DGAT1, C8A, PLA2G1B, DDT, MCOLN2, DENND10, MNS1, TMEM176B, LILRA1, RUBCNL, ATP5F1A, JMJD7, HELZ, TACC3, ABL2, FOXD3, STRADA, SMURF2, ZNF213, C22orf39, GBX2, KANK1,
CILP, TMEM9, CHPF2, SYNJ2BP, MED28, KCTD10, ITM2C, HSD17B13, NIPSNAP3B, COP1, ZC4H2, PAM16, PITPNM1, PHF6, HID1, GNL3, NUDT21, GTSF1, PTGDS, RAB44, TIMMDC1, PAX2, ZNF248, PRPF18, ARL6,
BCLAF1, ITIH5, C19orf33, EOLA1, SLC41A2, ABCA10, SCN5A, ARHGAP26, CRISP3, FAM110C, HORMAD2, ZNF813, MAP2K4, SSBP1, RAB4A, TRIM42, SIRT7, FNDC3B, TRIM28, BAP18, QDPR, SGSM1, RBM48, NME1, TAF6,
DLX2, HIVEP1, OSR1, HIRIP3, GPR139, IL22RA1, NRF1, LRTM2, NDUFB2, PEX11G, ARRDC3, AGFG1, ZNF521, LRG1, ZNF226, TRIM25, RBM24, USP44, OTOGL, CALCRL, PNLIPRP2, RTN4IP1, ARHGAP33, DNAJC13, KCNG3,
NPR3, MLYCD, MIX23, GABRA4, EPYC, ARMC5, TPK1, SNRPN, PPP4R3B, NCKAP5, RBM45, ZYG11A, WDTC1, SOX1, SAMD5, HBS1L, SUGCT, CDC16, KCNIP2, UBL7, H2AC21, PDLIM7, PDAP1, GNL3L, ACBD6,
KIF5B, SIRPB2, BRAT1, ACKR2, MTMR4, ALG2, TMEM150B, CRACR2A, RIOK1, ANAPC11, TM9SF1, FXR2, RCOR3, TAS2R19, PRR27, OR10J3, COL28A1, UBE3B, UNKL, SAMD15, MYO1E, PEX39, CPA5, ACTA2, MTSS2,
HBP1, RANBP1, TAF10, COL16A1, NID2, MTG2, SLC35E4, GAREM1, DHDH, NCAPH, DRC1, ABCF3, PHB1, TMEM61, PRODH2, SKA2, RIF1, ACSM4, HNRNPDL, KLHL2, ALAS1, AP5B1, NAAA, ATP8B2, ATP8B3,
PPP5D1P, NDUFS1, ZDHHC24, ARFIP1, OTOP1, MAP2K1, CHRNA4, LENG1, TAF2, NTNG1, TRAF3, ARHGEF28, NIBAN1, ZNF850, PPTC7, GRM7, OLR1, PEX13, SCAI, PAPPA, MEIS3, PIP5K1C, RACGAP1, COL26A1, DYRK1B,
MYD88, TOMM40L, GATM, PDGFA, ADH5, MRPL51, PCDHGA11, SAFB2, GLMP, RAB1A, PSMA8, MCUR1, RFNG, MAP4K1, CLDND2, PUSL1, XAGE3, RGS12, OR10H4, ZNF682, SYT5, FSIP2, FKBP3, ZNF215, TPP1,
GNA12, SAP30BP, MT4, EMG1, PDZRN4, COL5A3, MANBA, CIMIP4, AFG2B, KRTAP3-1, HMGCLL1, LMCD1, TPBG, MRTO4, DUSP18, PRKRA, PACS1, ZSWIM8, SLC1A6, XRRA1, VPS29, PRMT3, TXNRD1, FOXJ3, C1orf56,
HLA-DRA, VPS54, HSPE1-MOB4, DCAF17, LAMB3, FAM171A1, OGFRL1, EPS15L1, CAD, GZMM, PLCG2, SMC4, SKI, PHLDB3, SOS1, RERE, PPP3CB, SMARCB1, NXT1, ZNF44, CDYL2, C2, FGFBP3, BORA, FOXB1,
ANGPT4, RFPL2, NES, CSNK2A2, TMEM91, NT5C1A, ZSCAN18, IGSF8, COQ10B, CEBPZOS, CLN8, KCNH5, RASSF7, RBBP8, ZNF441, KIDINS220, SF3A3, MNT, KRTAP25-1, TMEM250, STIM1, KIAA0753, PGAM1, TIMELESS, TP63,
AADAT, PNMA6E, C1orf105, PBX1, NNMT, ZNF181, RDH14, DHX38, GPR19, NCOR1, PAK3, GRIA3, STK38L, MEIG1, SMAP1, RUFY1, ZNF526, ANKRD6, VPS13C, INSYN2B, KLK3, MIA2, ZMYM6, PPP1R14D, LSM1,
CC2D2A, FCAMR, PDE7A, EP400, IPO5, KCNK9, MRPS11, NELFE, STK17B, PRDM11, ADIPOR1, KCNE3, WHR1, ENOX2, SMC5, HSPB7, TRAV36DV7, PCK1, EPHB3, ABHD12B, GRB14, GEMIN4, SSX5, GUK1, MT2A,
NBPF12, TRIP4, ACTR1A, PIK3R5, DIAPH2, GRXCR1, SNRK, LAIR1, D2HGDH, SLC25A26, STAT2, PLLP, WDR59, TBC1D14, LGALS9, MIDEAS, CCL26, FRYL, LAMC3, EMP3, ITPKB, TRDJ1, TTC39B, DCAF11, CHKB-CPT1B,
SENP2, LARGE1, CFAP276, RCOR2, MISP3, C9orf43, PKD2L2, MAP4K4, NADSYN1, ID3, COMMD7, ANKRD10, SMIM20, C1orf185, SCN1A, ALDH1B1, ARSH, PAH, ABCC8, RBM19, GABBR2, ZNF317, POC1A, TM2D2, TEX11,
SP100, CORO1C, CHAF1B, BHLHE40, PRKACA, IGLC2, PODXL2, TSPYL5, PSD4, HTATIP2, CERS6, NEMF, SAMM50, WDR45B, TRIM44, ABHD14B, SLC39A10, PLS3, RAC3, ATP4A, HTR1D, MDN1, TRAJ61, ACAD10, C1D,
RALGAPB, BEND2, FSCB, INPP5K, LMNTD1, RAD50, RNASE1, CCT6A, CCT4, CNOT4, TMEM184B, NFRKB, KCNK17, SGK1, PHLDA1, DENND1A, EFEMP1, TFPI, KCTD9, MANF, ZC3H14, CYP2D7, ZNG1E, PSMG1, TIMM21,
PITPNM2, ARID5A, CNOT7, AARS1, PGC, PSTK, UQCR10, MGP, RMC1, SRPK1, TPP2, VASN, TUBB2A, KCNJ11, ZNF561, SLC37A2, LTBP2, LPXN, PLOD1, FBXO10, LHFPL2, SLC25A18, HHLA2, TTC23, SULT1A2,
CGRRF1, PRAF2, TGDS, VPREB1, NETO1, RBM47, EFCAB8, USP42, HUWE1, WBP1, LSMEM2, MARCHF9, EMC7, NOP56, IRF7, OAZ2, MCM5, CAPN7, TMEM178A, VPS8, SEMA5A, NRP2, SMIM5, ACAD9, CD19,
FLT3, MED17, DIP2C-AS1, MS4A14, SRL, LRRC56, CLDN3, PLA2G4F, CPPED1, ILF3, STAT4, ALDH5A1, TNFAIP3, KRAS, GPX2, XRCC5, TACC2, APOL3, XKR8, SLC67A1, DSTN, SDAD1, MRPL28, MB, LARP1,
UBE4A, FASLG, NFYA, DST, PLA2G5, C2CD5, SPTA1, CST5, CGNL1, ZMYM3, FAM107A, PPP1R27, TTC31, MGAM, MTMR7, MLF2, CELSR3, SLC35F1, TOLLIP, LAIR2, FAS, ZNF846, MORC3, ACTR3B, SCUBE1,
FAM53A, CCDC124, ADH1B, CYP11A1, KIR3DX1, ZNF326, C4orf17, ADCK2, FBP1, UBE2T, CDADC1, AKIRIN1, NYNRIN, TMEM205, SCAF11, FAM169BP, UTS2, THAP5, TRMT10B, CCDC87, CLMB, FILIP1L, SF3B4, PRTG, PPM1M,
GPN3, POLD1, ZNF3, PCDH12, BOD1, MLXIP, PPP1R1A, PLVAP, ACKR3, DYNLT3, SELENOO, GABPB1, SELENOK, GPR137B, CTSD, MYBPHL, CCL15, SLC25A43, PTGR3, ZZZ3, NME5, PHOSPHO1, TEDC1, LARP1B, SYPL2,
VIRMA, TRGV2, CCN6, TFAP4, CUL3, ACTL7A, TMEM134, RTEL1, QARS1, JADE3, ELOC, VAMP1, PHF13, MIF4GD, CDKAL1, SNAP29, DNASE1, C13orf46, BMAL1, BBS9, RCAN2, CFAP43, AGGF1, TXN2, ADM,
CKS1B, ABTB2, TRAV5, ANKUB1, SDCBP2, ZYX, PHETA1, KRTDAP, MAU2, TMEM223, FOLR1, VASP, SSB, EXOSC9, SSNA1, ABHD17A, ENPP7, SPAM1, NPRL2, GRIK3, CD69, GAST, ZNF461, TMEM243, ESF1,
ANKRD40CL, C2orf68, ELP2, TP53, NOPCHAP1, ADAMTS4, FOXC1, BBC3, FLNB, AVEN, KNOP1, ZIC1, COQ6, CEACAM18, NSFL1C, LAD1, SH3BGR, IQCF2, AREL1, PPP1R12A, TDP2, OLFML3, PHF19, EYA1, FGL1,
GKAP1, SHROOM3, DPYD, PDE1B, CA13, SPRY2, LIN28B, CAPN9, NDFIP1, PIAS4, COX4I1, ZNF618, CFAP96, FNTA, ADIG, TRAV10, BTN3A3, LYG2, PSME3IP1, ZNF572, GPR137, RTL5, TRIM16, ANKRD22, HSPB6,
BFAR, CEACAM19, LRP2, BAIAP2, FAM32A, PSMD3, TM9SF3, MAP3K20, ARHGAP23, AADAC, PRKCQ, ROS1, ZCCHC9, STK3, YJU2, ING4, MCPH1, TMED5, AMHR2, PIK3R6, AHSA2P, PSAPL1, ZNF426, RAB27A, MDP1,
B3GALT4, CCDC191, NEU4, C17orf67, CDK5, ZNF558, CAPS2, CIBAR2, CSMD1, GCC2, PCDHGA8, SLC41A3, CARINH, EFHC2, ALB, LDHA, COL9A2, EIF2AK3, RTL10, DNLZ, LITAF, ANKRD34A, KLHL21, CCDC125, SV2B,
PECR, ENAH, KCTD4, LGALS13, IRS2, LBX2, SPACA1, BMPR1B, ACOD1, TUBGCP6, DLAT, ZBTB11, CYP24A1, BBS10, SLC35B2, CCDC172, IGHV4-59, VPS35, ZNF385B, ZSCAN5C, CEBPG, AMPD2, TYW1B, POLR2J, MVP,
HECW2, ZNF337, LINC02898, CEPT1, ANGPTL5, UBE2D1, SLCO1B1, PABIR3, SLC22A16, PPP1R3B, SLC9A3, LIF, HIC1, TUBAL3, SLC17A5, ZMAT5, GBA1, CCL4, LSM10, GTPBP6, PHLDB2, TMEM267, C9orf40, TOMM20L, C22orf31,
PTRH2, CLASP2, CTSF, NKX2-2, SEPTIN8, LY6G5C, FAM89B, ASB7, TPM4, SNX29, DPH7, NAALADL2, FEM1A, METTL23, PCDHB13, KRTAP19-7, TRAPPC10, CYP51A1, PCSK4, KMT2B, GC, TCEANC, PIGW, DRC7, ZNF714,
LYN, ZNF408, SPATA32, DPM1, STAM, MRPS12, WNK2, ARSL, ASTE1, CDK8, KRTAP2-4, NCBP3, SEL1L2, KANK2, CDCA2, ZNF664, ZRANB1, MCCC2, CLCN4, DAAM2, MYEOV, FAM182B, BBOX1, KCTD20, COA1,
GPBP1, NECAB2, KIFAP3, CCDC91, OAS1, PROSER2, ERV3-1, COMTD1, SLC25A4, POU5F1B, ZNF322, ANKS1B, RBM26, DHRS13, RABGAP1L, NEMP2, VANGL1, IL1A, CSDC2, GSTP1, CNKSR2, TBC1D23, TMEM187, FAM43B, NR2F1,
ST3GAL5, UCHL1, NDNF, LDLRAD2, CWF19L2, LAPTM4A, EXOG, FAAH, SUPT3H, ARL3, MRGPRX4, STK4, PDIA5, FANCE, TFEB, RNF175, MTIF3, ATP6V1G3, HMX2, SYF2, EXTL1, SERTAD3, TGM6, PEX3, ITPRID1,
SRPRB, SRSF3, NCLN, SLC38A3, TXNDC15, PREPL, THSD4, GLOD5, TLCD4, NINL, CIB4, BHLHA9, SAMSN1, GPR17, ELN, CUX2, USP43, PCYT1A, C8G, AFTPH, NOP16, NME4, ZFHX3, WNT2B, EXOC7,
GPATCH4, HPS1, CA6, BTBD10, GANAB, ZNF410, PGM5, RPS6KA3, LAPTM5, HTR4, KCNAB1, RPS8, BIRC5, GCAT, SMYD3, MAD2L2, PKD1, LIN52, RPS19, INIP, CDKN2C, TFB2M, CAAP1, CXXC1, CFAP221,
SLC22A11, DVL1, CENPA, TBKBP1, BCL9, CDC25A, BRWD3, HSD17B8, CHID1, ARFGEF2, ANKRD29, CHD5, DR1, SLC30A6, CLCF1, GIPC2, PHF24, PPARGC1B, LHB, EEIG1, NDUFS5, TFCP2, HADHA, ARL5B, BRD9,
PLEKHH2, DYNAP, PGF, SETD9, COL14A1, TMEM102, NFATC2, DNAH10, UCHL5, JADE2, IGHMBP2, FAM114A2, RNF169, APPBP2, FLRT2, RAPGEF3, TBC1D9, KANSL2, MTRR, THAP7, TOR1A, NIPBL, PDF, ZC3H13, TRNAU1AP,
SEMA3A, VCX, FPR1, SRGAP3, KCNQ5, APOL6, RPRD2, UBE2L3, RPL17-C18orf32, GPR87, CS, C1QL1, GUCY1A2, EIF2B3, ARPC1B, SEC14L1, LFNG, LDAF1, CCN3, PYM1, OR4Q2, CRYGN, FASTKD4, CRTAC1, GOLGA7,
CXCL14, MAP3K7CL, MYLK2, PTCH2, POLQ, RPE, FBXO31, KLC1, ENKUR, PHGDH, CTDNEP1, FADS1, FAM111A, FBLN7, DALRD3, IL36B, INSYN1, ZNF749, EML1, FAH, CEND1, PTPN3, TULP1, FBL, KCNS3,
RAB2A, QRFP, ALDH3B1, ZNF280C, CDON, CRTAM, NPVF, FPGS, RWDD4, RIMBP2, PPP1CA, CCNG1, LMBR1L, HDAC3, CDC40, SLC16A13, DOK5, FLNA, DPEP2, CCDC157, CCL24, WIPF2, IKZF1, SLC36A2, SAMD14,
CD3E, MGLL, ERGIC3, AHNAK2, SH2D3A, HYCC1, APOBEC3A, CCDC47, DNAJB11, CROCC, ZNF48, KAZN, TRMT2B, PFKFB3, EDNRA, DOCK5, CCDC126, CAPS, GSTZ1, PAFAH1B1, CAPN12, ADA, CLCA2, ASNS, GALNTL6,
TMEM14B, HPD, MLXIPL, ZBTB24, PARD6A, RMI2, CCDC73, DNAI1, PDGFC, ISCA1, ABHD2, PEG3, UNC5A, LRATD1, ADCYAP1, ATPAF1, EIF4A2, TUBG1, DOK1, CUL9, RPAIN, DNAH11, DBI, NUDT9, TIPIN,
MUL1, IL18R1, TMEM150C, ALKBH5, BRF2, EFEMP2, AKR7A2, STAC2, CTDSPL2, TRIP13, TSC1, SSC4D, NAV1, CCL25, AFF1, ASXL2, POLG2, TRAV13-2, CCNB3, ICA1L, TARDBP, SPINK4, MMP25, DUX4, CNOT11,
NTAN1, KIFBP, LPAR2, GLRA1, SKIDA1, PSMF1, C4orf36, ZNF554, SMOC2, SLC35E1, POLA1, DLX1, SLC25A13, PUDP, CD80, IL2, TMEM216, SLC6A19, MIA-RAB4B, PALM2AKAP2, MIGA2, AURKAIP1, TRPT1, UQCRQ, MMP20,
AMZ2, SLC10A5, NFKBIZ, FOXI3, FBH1, SPACA6, POMP, LMAN2L, HS3ST3B1, PCYT2, ROMO1, CD84, MPP2, CTNNB1, ZNF776, SLC39A8, GAN, SAXO6, MAP3K12, RXYLT1, TMEM65, PTPN1, TNFRSF8, NFIA, PIK3C2G,
HAND1, SLC27A6, SLC44A3, AHCTF1, ARRB1, SPC24, AP1S2, BST1, RNF207, FCHSD2, ABCA1, PSORS1C1, ATF7, EPHB2, SON, SCNN1B, CCNH, AKR1B15, ATP6V1C1, SERPINA1, SLC25A44, IL22RA2, GSX2, HAVCR1, GIGYF2,
LRRC1, HCRTR1, CGB1, USP28, ADRA1B, C10orf120, CASP1, TDRD7, ABHD16A, LY6D, CD93, UGT1A9, DDX50, CHRNA1, MRPL19, SRSF9, PLGLB1, NMNAT1, TMEM43, SEPTIN3, P3H1, A2M, PATL2, SUMO1, EMILIN2,
TENT5C, RARG, CLPSL1, HES2, ELOVL6, KIF12, GARIN5B, BTBD16, LGALS8, DXO, ASPSCR1, MEX3A, RBBP7, DDO, RHOU, ZDHHC7, ARMC7, PEX16, UPK2, CENPX, CYP4F3, IFNGR2, UBE2F, NDRG4, HEATR3,
SRSF11, TIMCC, FAM43A, SCO1, CTTNBP2, PALD1, GRK7, DEFA3, SWAP70, TRAK1, BMPR2, HMGXB4, CPEB2, CYP2S1, HDHD3, CYP1B1, LRRC27, CAPZA1, LGR5, SLC18A1, ANXA4, ZNF750, RABL3, SELENOH, FAM47E,
DCAF13, MTA1, CDK5RAP2, ATG5, LRRTM3, UPB1, XCL2, UAP1L1, P2RY8, AGPAT1, VPS45, MAPK3, PDZK1IP1, EBF1, ZBTB14, YAE1, COQ8A, LIN7B, EMILIN1, RYR3, RP2, SDCCAG8, PFKFB4, OR3A3, CLIC3,
PRIM1, TRA2B, CPAMD8, PRKACB, DOCK6, ERBB4, ABCB10, BCL2L13, NRIP1, VAT1, FBN3, TRIM58, PDILT, RUFY4, SPINT4, METTL14, AHDC1, TRRAP, WDFY3, POTEF, GRIK5, AK5, MYLK4, MRAP2, PROCA1,
UBE2L6, TMEM232, TEAD1, TRIM29, ANO3, PPP1R37, MT-CYB, CPSF4, TMEM101, MTERF1, GPR31, NOG, ZNF439, ATL2, RSPH14, DEK, ZNF250, SLC25A27, OSBPL3, PET100, CENPT, MYBPC1, CFAP36, WDR41, RGS3,
PLCH2, KIF1C, CAPZB, TRIM71, DPF2, CPSF2, FOLR3, SNRNP25, ABCC5, FGF2, DTX4, TRAF3IP2, FKBP9, STEAP1, ZFR, EEF1AKMT2, TOX4, MAGI3, ULK2, PDS5B, PPIG, PDE1C, IGHV1-3, H2BC12, ERG
